Organism: Mus musculus
Source: miEAA, GO Annotations indirect mature

microRNAs (16):
mmu-miR-129-5p, mmu-miR-146a-5p, mmu-miR-149-5p, mmu-miR-181a-5p, mmu-miR-1962, mmu-miR-24-3p, mmu-miR-26a-5p, mmu-miR-324-3p, mmu-miR-335-3p, mmu-miR-344g-3p, mmu-miR-3470a, mmu-miR-34b-5p, mmu-miR-425-5p, mmu-miR-485-5p, mmu-miR-760-3p, mmu-miR-879-5p

microRNA set: retinal pigment epithelium development (GO:0003406)
